DES (Homo sapiens): relations recorded in MSigDB transcription factor motif sets

DES has its expression controlled by ATF3; CUX1; EGR2; ETS2; ETV7; GABPA; GABPB2; HOXA4; IL10; JUN; LEF1; MAZ; MEF2A; MEIS1; MYOD1; MYOG; REPIN1; SP1; TBP; TFAP4; TGIF1.